GO term: negative regulation of metanephric nephron tubule epithelial cell differentiation
Species: Macaca mulatta
Database: Gene Ontology annotations
Description: Any process that decreases the frequency, rate or extent of metanephric nephron tubule epithelial cell differentiation.
Identifier: GO:0072308
Parent terms: is a negative regulation of nephron tubule epithelial cell differentiation; is a regulation of metanephric nephron tubule epithelial cell differentiation
Regulates: negatively regulates metanephric nephron tubule epithelial cell differentiation
Aspect: biological process
Evidence codes: ISS sequence or structural similarity

Genes annotated directly (1):
- STAT1 (signal transducer and activator of transcription 1): involved in, ISS
